# hippocampus

Organism: Rattus norvegicus
Source: TISSUES (Jensen lab), experiments channel; confidence from 1 to 5
Aspect: BrendaTissueOBO

A curved elongated ridge that extends over the floor of the descending horn of each lateral ventricle of the brain and consists of gray matter covered on the ventricular surface with white matter; The hippocampus is a part of the temporal lobe, which has a well established role in learning, memory and emotion.

Genes annotated directly: confidence 2, Array (699):
Trim8, Snn, Itpr1, Csrp1, Ubxn1, Glod4, Thra, Gnptg, Cd59b, Gnb2, Kcnab2, Pdzd4, Ptn, Hnrnpk, Stk25, Gng10, Resp18, Hprt1, Pkia, Map2k1, Huwe1, Mycbp2, Ugt8, Bin1, Ndufb5,
Raf1, Prkaca, Smc1a, Churc1, Trim3, Syt4, Srsf2, Akr1a1, Mal, Polr2g, Bnip3l, Litaf, Rplp2, Lamp1, Rbbp7, Slc6a1, Uqcc2, Psmc5, Ndufb6, Rab3a, Dnaja1, Vcp, Nme1, Ssb, Amfr,
Rac1, Auh, Psma7, Tpm1, Grin1, Fdps, Ndufa6, Eif3b, Pdia3, Csnk2b, Vamp2, Gria3, Nrn1, Ccnd2, Nek7, Fyn, Gnai2, Cacna2d1, Nrxn3, Suclg1, Ptma, Elovl5, Stmn1, Decr1, Ilkap,
Tst, Mapk3, Tex261, Lpar1, Sdc4, Rpl14, Prdx3, Atp6ap1, Zfp36l1, Azin1, Pfdn2, Arl3, Bhlhe41, Ptprs, Rpl36, Gstm2, Ca2, Plekhm2, Matr3, Cadps, Tmbim6, Atp5pf, Gatm, Pde4b, Dync1i1,
Sv2a, Gabarapl2, Nucleolin, Msmo1, Gls, Tesc, Mt2, Rab7a, Elavl4, Ckmt1, Ndufv2, Mapk8ip2, Klf9, Ndufc2, Ptp4a2, Sod1, Pcp4, Ptpn1, Hadha, Psmd11, Marcks, Acot7, Ppp1r1a, Cnr1, Phgdh,
Ndufa5, Stxbp1, Aprt, Tpp2, Use1, Pllp, H2az1, Pdap1, Clns1a, Ndufs8, Camkv, Lrpap1, Gabbr1, Slc35b1, Ube2a, Gad1, Psmb1, Ndufaf3, Dgka, Slc25a11, Ndufa9, Atp6v1f, Wipf3, Aplp2, Nedd8,
Map3k12, Uqcrc2, Add1, Arf1, Sem1, Kiaa0930, Pdhb, Atp2b1, Npm1, Ppa2, Ntf3, Ptpra, Tmeff1, Gamt, Ncam1, Ank3, Prdx1, Scp2, Plpp3, Lpl, Arf5, Apex1, Sart1, Psmb6, Atp6v1c1,
Fabp5, Nudt4, Dars1, Polr1d, Cnn3, Cited2, Pkp4, LOC100911361, Smarcb1, Ptprn, Atp5mc2, Hras, Rabac1, Cnp, Nptx1, Dlst, Trim63, Cplx2, Ctss, Psma6, Ppp1r9b, C1qb, Hivep2, Rgcc, Rtcb,
Park7, Calu, Scg2, Cox7a2l, Prkacb, Timm29, Acox1, Tango2, Csde1, Psmd4, Hdlbp, C17h5orf24, Ppp1r16b, Gsk3a, Ndufb2, Ivd, Npepps, Dbi, Acsl6, Tubb5, Map1lc3a, Snrnp70, Pdcd10, Spock2, Por,
Rpl22, Dgkz, Slc1a3, Ndufa3, Pnpo, Apod, Rheb, Fabp7, Adh4, Cdc123, Rpl29, Copb2, Eid1, Agtpbp1, Slc6a8, Amd1, Pdha1, Eno2, Uba52, S100a1, Arl1, Prkcg, Myl12a, Ormdl3, Cd24,
Odc1, Ndufs7, Vamp3, Rraga, Map1a, Mtch2, Apbb1, Bcat1, Ldha, Ddx39b, Vim, Hnrnpa2b1, Cdh22, Hmgb1-2, Ppp1cc, Gas7, Mapk8ip1, Ap2s1, Sec61b, Dbn1, Srsf5, Psmc4, Inpp4a, Synj1, Pfkm,
Cck, Fkbp4, Pkm, Tnfrsf21, Rab28, Nptn, Ctsd, Pea15, Agt, Cdc37, Maoa, Zfand6, Atp2b3, Cript, Ptov1, Mapk14, Acly, Nme2, Snd1, Fez1, Grm3, Pafah1b1, Nup58, Sgk1, Ctdsp1,
Zranb2, Rab6a, Fnta, Atp6v1b2, Dlg4, Pex14, Nolc1, Slc12a5, Map1lc3b, Nfix, Bsg, Phb2, Pip5k1c, Nefh, Ddrgk1, Pcna, Pfkp, Ppp2cb, Nfib, Hsp90b1, Cltb, Vps33a, Nedd4, Psmd13, Grb2,
Tpm3, Myl12b, Stx8, Ppp3r1, Pigr, Gap43, Nnat, Capza2, Idh3g, Lrrc59, Pfn1, Gosr1, Stx1b, Tmed2, Rpl18, Hmgcs1, Rack1-2, Ehmt2, Prdx2, Rchy1, Ssr3, Gnao1, Cyfip2, Id2, Snf8,
Igfbp2, Pmepa1, Sirpa, Psma3, Tcf4, Cat, Hsph1, Klc1, Ugcg, Dcaf6, Tkt, Sub1, Mgst3, Psma2, Ptprz1, B2m, mt-Nd6, Hacd3, Set, Gaa, Nefl, Ptms, Gabrb2, Eif5, Sh3kbp1,
Hyou1, Acsl5, Slc6a15, Zfp106, Nudc, Fkbp2, Rasgrf1, Cltc, Ifrd1, Plcb1, Akt1, Me1, Stmn4, Rplp0, Got2, Gria2, Abi2, Gsto1, Elob, Plpp1, Cdk17, Rpl10a, Ppp2r2b, Atp5pd, Bad,
Psma5, Svop, Bud31, Sirt2, Atp2b2, Pi4kb, Bex3, P4hb, Cd9, Ctsb, Rps25, Gnl3, Ces1d, Mfsd6, Atp5mc1, Homer1, Pygb, Sptan1, Sptbn2, Ppp1ca, Slc25a5, Cops8, Fis1, Clta, Tuba4a,
Tomm20, Cyc1, Rpl4, Gpx1, Higd1a, Rps5, Nckap1, Idh2, Srpk2, Psmb3, Becn1, Dtd1, Fdft1, Slc25a23, Agrn, Gucy1b1, Oat, Ppp2ca, Cnksr2, Rap1b, Tyro3, Hnrnpa1, Stx1a, Gria1, Slc25a14,
Srsf11, Ndrg3, Atp9a, Camkk1, Tmsb10, Vsnl1, Nrcam, Kctd13, Slc25a3, Akr1b1, Ddt, Gabra5, Prdx6, Sqstm1, Eif4h, Ctsl, Rhob, Tnk2, Pde2a, Ptk2b, Psmb2, B4galt6, Lamp2, Micos13, Atp6v0a1,
Edf1, Jun, Btg1, Plekha1, Cryab, Rps2, Dclk1, Strn4, Serinc3, Cd82, Ap2b1, Rnf130, Slc2a1, Higd2a, Scg3, Kras, Ssr4, Nsg1, Acsl3, Pcmtd1, Eloc, Psma1, Nucb1, Rapgef4, Klhdc3,
Mtfr2, Rps13, Hdac2, Arpc5l, Eif5b, Anp32a, Mprip, Gabarap, Gstp1, Clcn3, Git1, Scn1b, Prickle2, Abcd3, Acsl4, Ndufs4, Gsta1, Dbp, Mag, Sdcbp, Ap2m1, Nptx2, Mif, Itpka, Pdia6,
Psma4, Gpx4, Txnl1, Gde1, Polr2f, Lhx2, Tomm6, Anapc5, Celf1, Ccng1, Dnajc5, Pcmt1, Gadd45a, Dync1h1, Dad1, Vdac1, Rpn1, Ndufc1, Gpd2, Ppdpf, Tjp1, Ucp2, Atp5if1, Tprg1l, Ylpm1,
Cspg5, Psmc1, Rpl15, Insig1, Ttc3, Dync1li2, Mtarc2, Cnbp, Sec62, Syn1, Rabggtb, Sdha, Tspan3, Pdk2, Ccne1, Faim2, Speg, Rpl23a, Polr3k, Hspa5, Pomp, Eef1a2, Gstm3-2, Hsd17b12, Ppt1,
Qdpr, Slc3a2, Stk39, Ppm1b, Erp29, Ndufb10, Arc, Sst, Pitpnb, Prpsap1, Ptpn5, Cyb5a, Ctbp1, Foxg1, Tubb2b, Zfp706, Ina, Dctn1, Gdi1, Tra2b, Cnih2, Atp5f1a, Vps29, Pgrmc1, LOC103690022,
Nap1l1, Ndufb3, Lta4h, Igf1, Cdk16, Slc4a4, Ppp2r2a, Psme1, Tom1l2, Cstb, Morf4l2, Hk1, Ube2b, Hsd17b4, Ndufb11, Naca, Apba2, Vmp1, Gabbr2, Mrpl13, Igf2, Itm2b, Socs7, Rab14, Adap1,
Cdc34, Taldo1, Ctxn1, Psmd1, Brcc3, Aatk, Cyb5r3, Rnf112, Sfxn1, Flot1, Kif3c, Rpsa, Serbp1, Atp5f1d, Ppib, Dnaja4, Dynlrb1, Pam, Tagln3, Cnrip1, Prkar1a, Syn2, Dock9, Prkar1b, Rabep1,
Mat2a, Ndufa8, Cyp51, Glud1, Sec31a, Calr, Rab11b, Eif4g2, Atp1b3, LOC100910336, Calb1, Napa, Guk1, Txnrd1, Hspa9, Adgrl1, Nsfl1c, Ap3m2, Cxcl14, Cabin1, Ntsr2, Gpr161, Ddx3x, Pcsk2, Nalcn,
Arf4, Pcbp4, Naa20, Got1, Pi4ka, Psmc2, Cap2, Ybx3, Rpl13, Hspb6, Cds1, Eef1g, Lsamp, Rab11a, Tmem47, Cdo1, Ralbp1, Ciao2b, Nefm, Hnrnpf, Pmpcb, Sfxn3, Pmp22, Map2k2

Genes annotated directly: confidence 1, Array (1040):
Celf2, Txnrd2, Gps1, Txn2, Ulk2, Sptlc1, Parp1, Sult1a1, Syt5, Map1b, Igbp1, Hdhd2, Rab12, Adk, Nr3c1-2, Emd, Sdhaf2, Pold3, C19h19orf53, Aimp2, Zmym3, LOC100360507, Evi5, Casp2, Exoc2,
Prlr, Ndn, Cct3, Pc, Arhgef4, Mtpn, Fbxo22, Dhx36, Yipf3, Aif1, Cibar1, Oxr1, Pvalb, Slc37a4, Mapk6, Papss1, Ptpn23, Ak3, Med6, Dkc1, Tmem69, Cd63, Nqo1, Mcrs1, Max,
Slc8a1, Aqp4, Rragb, Nktr, Irf1, Dnm1l, Nr1d2, Bckdhb, Ece1, Pggt1b, Apoc1, Hmgb2, Ggh, Dpp6, Pik3r2, Actc1, Kcnd3, Palm2akap2, C1qbp, Brap, Lss, RT1-S3, Atosb, Copb1, Nfia,
Pygm, Flot2, Msh2, Ing4, Rgs19, Bicd2, Arpp21, Arpc1b, Adprh, Ddx46, Helz, Psmc3, Txnip, Grpel1, Dus1l, Iqsec1, Csad, Sox13, Syt17, Aggf1, Mrps6, Coxfa4l2, Nr3c2, Vgf, Ppil3,
Itgae, Gabra2, Polb, Ss18, P4ha1, Kcnh3, Cgref1, Apeh, Irf3, Tufm, Hikeshi, Atf2, Dnpep, Grn, Idh1, Rims1, Nenf, Twf1, Gak, Pcm1, Hnrnpd, Dzip3, Supt5h, Rbm10, Hnf4a,
Il12b, Myrf, Ntrk2, Aebp1, Ugt1a1, Rabgap1l, Gng8, Pias3, Tsc2, Aldh2, Klf10, Glmn, Per2, Fosl2, Tmem59, Nmt1, Ythdc1, Stard3, Zfp148, Ubqln1, Fntb, Ubr1, Aftph, Hsf1, Pnlip,
Pfkfb1, Anxa6, Ppp1r2, Chrna7, Akap8, Parp2, Maob, Ptpro, Hagh, Cabp1, Id3, Lysmd4, Pde4a, Mecr, Kpnb1, Anxa2, Grik2, Gpc3, Bok, Kcna5, Timm10b, Hmga1, Snap23, Sos1, Rasl11a,
Mta1, Mdm2, Ncaph2, Alb, Cd74, Sds, Hsd17b8, Cebpb, M0RCC9_RAT, Ppm1a, Bcl2l1, Tmed10, Plekho1, Plaa, Jak1, Rnpep, Opcml, Cacnb3, Errfi1, Maf, Nup98, Zfp180, Ncoa4, Papola, Cacna1d,
Ache, Pdpk1, Rbck1, Ciao1, Rbl2, Vegfa, Tubb4b, Bpnt1, Slc30a4, Sik2, Slc1a2, Hadhb, Spire1, Ctsh, Cdc42bpa, Cd200, Timm17a, Kxd1, Sipa1l1, Spint2, Amigo1, Kcnk1, Ghr, Tgfbr3, Cavin3,
Dpf1, C9h2orf69, Tpd52, Golgb1, Plec, Cnot2, Zswim8, Cluh, ENSRNOP00000051312, Zfp580, Rps27l, Pacs1, Ins2, Gmpr, Grk6, Ino80e, Gnb5, Tfrc, Nxf1, Ptgs1, Cyp2d4, Myo5b, Mtmr7, Phactr4, Cyp7b1,
Jak2, Slc27a1, Itpr3, Camk2d, Tshr, Prkaa2, B3gat1, Rab3b, Rasl11b, L1cam, Or10al7, Asnsd1, Ugt2b, Ccnd3, Nfyc, Xpnpep1, Col1a1, Eif3m, Cacna1b, Hmgcr, Stx5, Ift46, Tent4a, Ube2g2, Cdc5l,
Slc11a2, Rad23a, Abcc1, Serp1, Mios, Ensa, Wbp11-2, Glg1, Ccdc124, Ech1, Taf10, Crygd, Tcf3, Hspa13, Khdrbs1, Ephx1, Gpc1, Paip1, Sh2b1, Chmp2a, Mrpl58, Acvr2b, Sigmar1, B4galnt1, Ptbp3,
Atrx-2, Psme2, Grip2, Dnajb5, Mx2, Trap1, Matk, Slc24a2, Rev1, Adcyap1, Chkb, Zfp36, Htr5b, Csnk1d, Wiz, Arl6ip4, Tubg1, Gpam, Scfd1, Iqgap2, Edem3, Dyrk1a, Ptprc, Ddx50, Map2k5,
Cept1, Tcf12, Cpsf7, Arrb2, Nnt, Rfc1, Ergic1, Slc16a1, Ralb, Ggcx, Plod3, Itih3, Kcnc3, Pafah1b2, Map4k4, Grin2c, Gabra4, F2r, Idi1, Sqle, Prr13, Sh3gl3, Nphp1, Cdk4, Fuca1,
Dhcr7, B3galt5, Comt, Dnm2, Ptbp1, Xtbd1, Aph1a, Rasa2, Ncbp2, Lin7a, Trappc10, Sumo1, Dnajb9, Mllt3, Rictor, Atg16l1, Vps26a, Rgs14, Vat1, Nf1, Crem, Tbk1, Nfyb, Pde6d, Ednrb,
Trpc1, Mtdh, Cd47, Nap1l4, Boc, Gyg1, Mrpl23, St3gal2, Tspan17, Unc119, Tcea2, Ercc1, Arfgap2, Mapk1, Rbp4, Drd3, Ppp5c, Arpc4, Nsf, Uso1, Macroh2a1, Sod3, Mpdz, Snrpd3, Cyp4a1,
Lipa, Gstt2, Bckdha, Zmym4, Mark3, St6galnac3, Pnn, Pip4p1, Akip1, Krt10, Slc4a2, Eed, Camk4, Camlg, Vcf1, Fam241b, Taf6, Cacna1a, Pnck, Alg10, Lims1, Eif2ak2, Vps33b, Nat1, Pisd,
Ap1b1, Etfa, Igf1r, Gls2, Ppp1r12a, Ncs1, Fcgrt, Fn1, Ifitm10, Syt3, Nr4a2, Csnk2a1, Ctbs, Ginm1, Arfgap1, Cgm4, Cand1, Faah, Rab11fip5, Sord, Sprr1a, Sod2, Cyth2, Vegfb, Nos1ap,
Neurod1, Tmem183a, Psmd2, Fbxo2, RT1-Ba, Btg3, Ptpre, Arf3-2, Mims1, Pcsk6, Slc16a7, Flnc, Mlst8, Zfp280d, Nae1, Ift25, Pth1r, Foxn3, Col5a2, Chn2, Stx4, Plcl1, Ubtf, Eci1, Gphn,
Dgcr6, Fn3k, Fkbp1b, Spon1, Gpr176, Prdm2, Yif1a, Ube2g1, Echs1, Nrxn2, Wsb2, Fxyd1, Spr, H2ax, Alas1, Crot, Dlat, Champ1, Paxx, Cdk13, Washc3, Gria4, Afp, Dpm2, Acadl,
Begain, Csdc2, Cplx1, Fmc1, Crip2, Dcn, Cacna1c, Pfkl, Fam32a, Gtf3c1, Pex6, Fabp6, Ipo7, Crmp1, Skic8, St3gal5, Itgb1, Gse1, Zmat3, Lztr1, Eif2s1, Hpcal4, Chrm3, Ddit3, Ccndbp1,
Rb1, Sart3, Mfge8, Alcam, Pcmtd2, Fdx1, Celsr3, Trappc1, Tnfsf13, Pttg1ip, Ghrh, Eif2b1, Slc6a6, Plcg1, Phldb1, Apc, Gas6, Atp1b2, Sirt7, St6gal1, Mybbp1a, Man2c1, Tlcd5, Scarb1, Rfc4,
Grm1, Nbl1, Csnk1a1, Btg2, Evl, Stx12, Il1r1, Polr3a, Fah, Sec11a, Mphosph8, Chd2, Prim1, Ica1, Gabra1, Trappc6b, Bloc1s2, Hook1, Dlgap4, Plrg1, Safb, Myt1l, Rab4b, Phb1, Dis3l2,
Ppp2r5a, Ola1, Ap2a2, Mpv17l, Foxk2, Cyp1b1, Dgkh, Entpd2, Mrpl11, Spop, Sort1, Ybx1-ps3, Nr4a1, Samd4b, Smad2, C1r, Endod1, Ptpmt1, Jtb, Copz1, Tpd52l2, Fhip2b, Gnaz, Ralgapa1, Pik3r1,
Scamp1, Camk2n1, Zc3h4, Aopep, Akap11, Abcb6, Pdcl, G6pd, Smn1, Hiat1-ps1, Nup62, Fggy, Sgta, C7h22orf23, Chka, Pdzd11, Vezf1, Jup, Nup88, Chchd6, Acat2, KACB_RAT, Ubr5, Tfpi, Prkcz,
Ccnd1, Mapkapk3, Nos3, Slc12a4, Pias2, Cdk5, Etfdh, Trappc3, Slc15a2, Hibadh, Aldh7a1, Ccnl1, Cox4i2, Inf2, Uqcc4, Ppif, Slc6a17, Gabrb1, Cap1, F1LME6_RAT, Ppp3cb, Pcyt2, Cox6c, Dcakd, Ahcy,
Gnrh1, Rnaseh2a, Ca4, Tvp23b, Arg1, Ryk, Pin1, Rprd2, Krtcap2, Pdpn, Pxn, Cxxc5, Cyp27a1, Tle1, Usf1, Rab33b, Grb14, Gsk3b, Ap1s1, Rcn2, Vps4a, Mrps14, Serpine2, Nfkbia, Cuta,
Ephx2, Pkn1, Bet1l, Tbc1d23, Ankfy1, Serinc5, Eif4e, Rpl30, Adgrl2, Nup153, Scn2a, Pip4k2c, Slc25a17, Pnrc2, Nrg1, Vhl, Lemd2, Cacnb2, Hsd11b1, Art2b, Aifm1, Slc25a1, Kif13a, Gabrg2, Bdnf,
Rpn2, Sfpq, P2rx2, Trhr, Dnaja3, Acat1, Agxt, Pdia4, Alpl, Blmh, Cops7a, Nrp1, Slc22a3, Mfsd12, Tars1, Kcna4, Mrpl3, Coq3, Taok1, Scn1a, Rab5b, R3hcc1, Adarb1, Ube2i, Mgp,
Ddah1, Asb1, Pigf, Exoc3, Lxn, Akap1, Wdfy3, Eif2b4, Apoc3, Arhgap1, Wdr74, Lin7b, Lep, Top1, Eif3d, Il4r, Rara, Mmadhc, Mgat1, Aldh1a1, Slc7a1, Fcgr2a, Ero1b, Zfp326, Dynlt1,
Rasgrp1, Pnrc1, Rcn3, Chordc1, Ppp1r21, Fryl, Eif2b3, Ppp6c, Ufsp2, Capza1, Adipor2, Slco1a2, Eftud2, Pak1, Prkcd, Rhoa, Pdgfra, Plaat3, Pim3, Ykt6, Ptk2, Cbfb, M0R6H0_RAT, Slc25a10, Cdc42bpb,
Kifc3, Cdh2, Icam1, Hmbs, Man2b1, Slc32a1, Loxl1, Mapk9, Kcnc1, Nr1d1, Chmp1a, Tgfb3, Padi2, Agtr1a, Nrdc, Sorbs2, Hgs, Schip1, Nell1, Nr2f1, Npy, Ak1, Pmpca, Epha5, Bpifa2f,
Col3a1, Dhx9, Zfp423, Marchf8, Eif4ebp1, Prune2, Itga7, Abcc9, Nras, Rnh1, Scd, Sncb, Ptgir, Stk38, Prkar2b, Nppa, Tmpo, S100a10, Mrps31, Rnf157, Arf6, Pex2, Prpsap2, Rpp21, Cd48,
Map6, Sema6b, Hmox2, Imp3, Fkbp3, Junb, Sh3gl2, Slc1a1, Vamp1, Pld1, Tmod2, Cby1, Rala, Myadm, Gns, Ppard, Arfrp1, Timp2, Tagln, Clip2, P2ry12, Ezr, Fbxw5, Mrpl24, Tcp11l2,
Gfm1, Deaf1, Cr1l, Lhcgr, Fasn, Slc5a6, Grk2, Anxa5, Fut1, Bag6, Nr4a3, Acaa2, Pak3, Asic2, Cast, Acsl1, Dapk3, Mxi1, Gsta4, Fhip2a, Dlg1, Ddost, Ntm, Sult2a1, Cnpy2,
Coro1a, G3bp2, Abracl, Pitpna, Pou3f3, Calml4, Cntnap1, Pnoc, Capn2, Pcsk7, Tbce, Ssbp1, Nek9, Scaf1, Scn3a, Csrp2, Dnajb1, Kcnc2, Cipc, Dusp6, Fbxo21, Gipc1, Glra1, Rab4a, Akr7a2,
Dpysl2, Gdi2, Chst10, Vps45, Ocln, Tns3, Fgfr1, Atp2c1, Chga, Fam162a, Minpp1, Fgfr2, Xylt2, Zbtb38, Gnpat, Eif2s3, Kcnj11, Clpb, Rfk, Bcar1, Taf9b, Pfkfb2, Mtmr10, Adra1d, Serpinh1,
Aktip, Lypla1, Fam135a, Fra10ac1, Atrn, Znrf1, Dync1i2, Rbfox2, Stmp1, Maea, Cpq, Alox15, Cdh8, Akap12, Phf20, Ppp2r3a, Dut, Tcn2, Tor1aip1, Mgll, Adissp, Pet100, Samd1, Ralgds, Cpd,
Phax, Snx4, Trim32, Ak4, Dgkg, Tnrc6b, Dusp1, Akr1d1, Frmd5, Srd5a1, Ruvbl1, Irgq, Lox, Dlgap1, Impa1, Tpst2, Apob, Nr1h2, Ptgs2, Aagab, Prmt7, Met, Prmt1, Dnaaf9, Zdhhc5,
Stip1, Slc12a2, Nectin1, Mogs, Tjp2, Ppid, Kcna1, Bmyc, Tcta, Efemp1, Mms19, Madd, Med13l, Adcy2, Mtor, Il13, Vcam1, Ankib1, Grik5, Tmem126b, Myh3, Eif2ak3, Ssbp2, Hax1, Septin8,
Pdp1, Add3, Gstk1, Fam216a, Cdipt, Atp13a1, Fer, Camk1, Gabrd, Ugdh, St13, Hspa4, Gclm, Tmem214, Emb, Adam17, Zfp622, Mras, Zftraf1, Tubgcp4, Atg13, Casp3, Cdk5rap3, Grik4, Fbxo38,
LOC102546572, Slc4a7, Zfp775, Ric8a, Aadat, Thrsp, Kars1, Aqr, Lrp3, Mrpl45, Furin, Reep2, Aldh3a2, Ubac2, Agtr1b

Genes annotated directly: confidence 0, Array (934):
A0A0G2K8X5_RAT, A2m, Abat, Abcc8, Abhd14b, Acadm, Acadvl, Aco1, Acot2, Acp3, Acsm3, Actn2, Actr2, Acvr1c, Acvr2a, Acy1, Adcy6, Adcyap1r1, Adgrl3, Adra2a, Adra2c, Afdn, Agtr2, Ahnak, Ahr,
Ahsg, Akap5, Akr1c14, Akr1c3l1, Aldh1l1, Aldob, Ambp, Amelx, Ampd1, Ampd3, Anapc15, Anapc16, Anapc4, Ankrd24, Anxa1, Anxa3, Anxa7, Ap3m1, Ap4s1, Apbb3, Apmap, Apol3l1, Aqp1, Aqp9, Arf2,
Arhgap25, Arhgap39, Arhgef7, Arih2, Arl10, Arl2, Arl4a, Arl5a, Arl6ip6, Arnt, Arr3, Arsb, Asah1, Asgr1, Asic1, Asl, Asmt, Ate1, Atp12a, Atp2a3, Atp2b4, Atp4a, Atxn3, Atxn7l3, Avp,
Avpr2, Azgp1, B3glct, Bacc1, Bbip1, Bcl2, Bcl2l11, Bcl2l2, Bdh1, Bet1, Bgn, Bid, Blvra, Bmal1, Bmp2, Bmp3, Bmp6, Bmp7, Bpifa2, Brca1, Bub1b, Bud13, C1qc, C3, C4bpb,
C4h2orf68, C7h8orf33, C8b, C8h15orf61, Cacna1h, Cadps2, Calca, Camk2a, Camk2g, Camkk2, Capn3, Capn8, Cartpt, Casp1, Cav3, Cbfa2t2, Cblif, Cbs, Cbx5, Ccdc141, Ccdc88c, Cckar, Cckbr, Ccl11, Ccl2,
Ccl20, Ccnb1, Ccnc, Cd1d1, Cd38, Cd3g, Cd44, Cd5, Cd53, Cd55, Cd79b, Cd86, Cdc25b, Cdc42ep3, Cdh17, Cdk18, Cebpd, Cenatac, Cep104, Cerkl, Ces1c, Cfp, Cgrrf1, Chd6, Chdh,
Chp1, Chrd, Chrm1, Chrm2, Chrm4, Chrm5, Chrnb4, Cit, Clba1, Clcn5, Cldn7, Clk3, Cltrn, Cmc2, Cmss1, Cmtm6, Cnga1, Cnga3, Cngb1, Cnksr3, Cnnm4, Cntfr, Cntn1, Cntn4, Col11a1,
Col4a5, Col8a1, Coro7-2, Cox6a2, Cox8b, Cp, Cpa2, Cpg1, Cps1, Cpsf3, Cpsf4, Cpt1a, Cpt1b, Cpt2, Cptp, Creg1, Crhbp, Crhr1, Crppa, Cryaa, Cryba1, Cs, Csap1, Csn3, Csnk1g2,
Cspp1, Cst8, Cth, Ctla4, Ctnnd2, Ctsc, Ctsk, Cul2, Cwf19l2, Cxcr1, Cxcr4, Cyb5b, Cyba, Cyp17a1, Cyp1a1, Cyp1a2, Cyp24a1, Cyp26b1, Cyp2b2, Cyp2b3, Cyp2c11, Cyp2c13, Cyp2c23, Cyp2c6, Cyp2e1,
Cyp2g1, Cyp4a8, Cyp4f6, Cyp7a1, D4AED7_RAT, Dab2, Dact2, Dbnl, Dcaf11, Dcaf7, Dctn4, Ddr2, Ddx21, Defb1, Dgat1, Dhfr, Dhrs7b, Dlg2, Dlgap3, Dmac2, Dnase1, Dnmt1, Dpep1, Dpp3, Dpp4,
Dpy19l1, Dpyd, Dpys, Dpysl4, Dspp, Dusp5, Eaf1, Eef2k, Efna1, Egfr, Egln3, Egr4, Ehf, Eif2b2, Eif2b5, Eif2d, Eif4e2, Elp4-ps1, Emc8, Epb41, Epn2, Erbb3, Erbb4, Ercc8, Esrra,
Ets1, Eva1a, Exoc6, Exoc7, Exosc9, F10, F1LVL9_RAT, F1M7Z6_RAT, Fabp3, Fam219b, Fance, Farsa, Fas, Fbxo30, Fcer1a, Fdxr, Fen1, Fez2, Fga, Fgb, Fgf9, Fgfbp3, Fgfr1op2, Fgg, Fhl2,
Fmo1, Fmod, Folh1, Fos, Fshr, Fstl1, Fut2, G0s2, Gabra3, Gabrb3, Gabre, Gabrg1, Gad2, Galnt6, Galt, Gbp2, Gch1, Gchfr, Gclc, Gcnt1, Gfra2, Ggt1, Ghsr, Gip, Gja5,
Gk, Glp1r, Glra3, Gna12, Gne, Gng7, Gnmt, Gnrhr, Golga2, Gon7, Gorasp1, Gpc2, Gpr12, Gpr15lg, Gpt, Gramd4, Grb10, Grin2a, Grin2d, Grin3a, Grm2, Grm5, Grm7, Grpca, Gskip,
Gsr, Gss, Gsta3, Gtf2b, Gtf2f2, Gucy1a1, Gzmbl2, Gzmn, Hal, Hba-a1, Hbe2, Hbp1, Hfe, Hgf, Hif1a, Hint1, Hip1, Hipk3, Hk2, Hmgcs2, Hnf1a, Hnmt, Homer2, Hpcal1, Hpd,
Hs6st1, Hsd17b10, Hsd3b5, Hsd3b7, Hspa2, Hspb1, Hspb2, Htr2a, Htr2c, Htr3a, Htr4, Htr7, Htt, Hyal2, Id1, Ide, Ifnar1, Ifngr1, Igf2r, Igfbp3, Igfbp5, Igfbp6, Igll1, Igsf6, Il10,
Il15, Il18, Il1a, Il1b, Il1rap, Il3, Il33, Il4, Il6, Il6r, Il6st, Inhba, Insrr, Ints13, Irf7, Irs2, Isl1, Itgb7, Jag1, Jag2, Kalrn, Kat5, Kbtbd12, Kcna2, Kcnab1,
Kcnb1, Kcne1, Kcng1, Kcnh2, Kcnj1, Kcnj13, Kcnj14, Kcnj15, Kcnj16, Kcnj3, Kcnj4, Kcnj6, Kcnk3, Kcnma1, Kcnmb1, Kcnn2, Kcnq3, Kcns3, Kctd15, Kctd20, Kdm3a, Kdr, Kiaa0040, Kit, Kitlg,
Klf4, Klf6, Klhl22, Klhl41, Klk1c12, Klk6, Klrb1a, Krt18, Kyat1, Lama1, Lamb2, Laptm4a, Lbr, Ldb3, Lenep, Leo1, Lepr, Lgals1, Lgals9, Lhb, Limk1, Limk2, Lin7c, Lman1, Lmna,
Lmnb1, LOC100909593, LOC103689933, Lrch4, Lrfn4, Lrp2, Lrrc7, Lta, Ltbp1, Lum, Lyn, Maco1, Magi2, Magt1, Man1a1, Man2a1, Manea, Map2k6, Map3k3, Map4k1, Mapk12, Mapre1, Mas1, Maz, Mbl1,
Mbtps2, Mcf2l, Mcm6, Mcpt1l1, Med1, Med25, Med4, Mep1a, Metrnl, Mgat2, Mgat3, Mgst1, Mgst2, Mkrn2, Mllt10, Mme, Mmp11, Mmp16, Mmrn1, Mpst, Mpzl1, Mrpl38, Mrpl40, Mrpl44, Mrpl50,
Mrps11, Mrto4, Ms4a2, Msn, Mtfr1, Mthfd1, Mtr, Mtrf1l, Muc2, Mvk, Mxd4, Mybph, Myc, Mycn, Mydgf, Myh11, Myh7, Myh9, Myl1, Myl2, Myl7, Myl9, Mylk2, Myo1e, Nat2,
Ndufs1, Neo1, Nexn, Nfasc, Nfe2l2, Nfkb1, Ngfr, Ninj1, Nipbl, Nipsnap2, Nkapd1, Nlrp6, Nme4, Nme6, Nog, Nol3, Nop58, Nos1, Nos2, Notch1, Nppc, Npr1, Npr2, Nr0b2, Nr2f2,
Nr2f6, Nrbp1, Nrg2, Nubpl, Nup50, Nup54, Ogt, Olr1, Olr59, Oprk1, Oprm1, Or4c52, Ormdl2, Osbpl2, Otc, Oxnad1, P22k15, P2rx3, P3h4, Pacsin2, Pank2, Papss2, Paqr3, Pard3, Pax4,
Pbsn, Pcolce, Pcsk5, Pdcd2, Pde1b, Pde4d, Pdgfa, Pdhx, Pdlim1, Pdlim5, Pdp2, Pdyn, Penk, Pex11a, Pfkfb3, Pgap2, Pgr, Phaf1, Phf12, Phkg1, Phrf1, Picalm, Pigl, Pip, Pitx2,
Pla2g5, Plat, Plcb3, Plcb4, Plcd4, Pld2, Plin2, Pln, Plpp2, Plscr3, Pon1, Ppat, Ppig, Ppip5k2, Ppox, Ppp1r10, Ppp1r15a, Ppp1r36, Ppp1r9a, Ppp2r2c, Ppt2, Prim2, Prkd3, Prl, Prl8a4,
Prl8a7, Prodh2, Prpmp5, Prps2, Prrg1, Prss8, Psen2, Psip1, Psmb9, Psmd10, Psme4, Pten, Ptger3, Ptgfr, Ptgfrn, Ptpn11, Ptpn2, Ptpn21, Ptpn3, Ptpn6, Ptprf, Ptprj, Ptprm, Pts, Purb,
Pxmp2, Pygl, Pzp2, Qpct, Rab13, Rab26, Rab38, Rab3c, Rab3ip, Rab8a, Rab8b, Rabep2, Rabggta, Rabif, Rad18, Ranbp3, Rasa1, Rassf2, Rassf5, Rbmx, Reg1a, Reln, Renbp, Ret, Rfx5,
Rgn, Rgs12, Rgs4, Rgs8, Rhbdl1, Rhno1, Rhoc, Rhoxf5, Rida, Rilpl2, Ripk3, Rnase3, Rnase4, Rnf4, Rnmt, Robo1, Rock1, Rock2, Rom1, Rpa3, Rpap2, Rph3a, Rph3al, Rps6kb1, Rsad2,
Rsph1, RT1-M3-1, Rtf1, Rxrg, S100a4, S100g, S1pr1, Sack1f, Scaf4, Scaf8, Scamp2, Scarb2, Scfd2, Scgb1d2, Scgb1d4, Scgb2a1, Scn4a, Scn8a, Scn9a, Sdc1, Sdc2, Sdc3, Sele, Sell, Semg1,
Septin4, Serpina1, Serpinb3a, Serpinb9, Serping1, Serpini2, Setd6, Sftpb, Sgk2, Sh2b3, Sh3gl1, Shank1, Shank2, Shc2, Shisa4, Si, Sin3b, Skic2, Slbp, Slc10a2, Slc12a1, Slc13a2, Slc13a3, Slc14a1, Slc14a2,
Slc15a1, Slc17a1, Slc19a1, Slc1a6, Slc22a1, Slc22a5, Slc23a3, Slc25a20, Slc25a26, Slc25a30, Slc27a2, Slc28a2, Slc2a2, Slc2a5, Slc34a1, Slc35a1, Slc35f6, Slc3a1, Slc41a2, Slc4a1, Slc6a3, Slc6a5, Slc6a7, Slc6a9, Slc7a3,
Slc7a5, Slc9a1, Slc9a2, Slco2a1, Slfn2, Slfn5, Slit1, Slit3, Slk, Slx9, Smad1, Smarca4, Smc3, Smc4, Smcp, Smim12, Snap29, Snap91, Snrpb, Sostdc1, Sox10, Sp4, Spam1, Spast, Spp2,
Srd5a3, Srgn, Ssrp1, Sstr2, Sstr4, Stambp, Stat2, Stat5a, Stk24, Sts, Stx7, Stxbp5, Sult1c3, Sult1d1, Sult5a1, Supv3l1, Svbp, Svil, Sycn, Sycp3, Syk, Syngr1, Syngr2, Synj2, Sys1,
Syt11, Tac1, Tac3, Tacr3, Tardbp, Tatdn2, Tbp, Tcf21, Tef, Tg, Tgfbr2, Tgm4, Tgoln2, Thop1, Timp1, Tle4, Tln1, Tmem101, Tmem120a, Tmem205, Tmem218, Tmem255b, Tmem53, Tmsb15b2, Tmt1b,
Tnc, Tnf, Tnni3, Tnr, Tns1, Tns2, Top2a, Tp53, Tpbpa, Tpm2, Tpm4, Tpo, Trappc14, Trh, Trib3, Trim23, Trpc4, Tspo, Ttc8, Tulp1, Txnl4b, Ube2e3, Ube2j2, Ube2q2, Uck2,
Ucp3, Ugt2b35, Unc50, Uox, Urgcp, Usp19, Usp37, Vav2, Vcan, Vipr1, Vom1r97, Vom2r53, Vps39, Vsir, Vwf, Wasl, Wbp4, Wdfy1, Wdpcp, Wdr62, Wfdc1, Wt1, Xrcc5, Xrn2, Zc3hc1,
Zcchc8, Zeb1, Zfp111, Zfp386, Zfp426, Zfp692, Zfp697, Zhx2, Zup1

Genes annotated directly: confidence 3, Array (167):
Actb, Aldoa, Aldoc, Apoe, App, Atp1a1, Atp1a2, Atp1a3, Atp1b1, Atp2a2, Atp5f1b, Atp5f1e, Atp5po, Atp6v0c, Atp6v1a, Atp6v1d, Calm1, Camk2b, Canx, Cd81, Cdc42, Chgb, Chn1, Ckb, Clu,
Cox4i1, Cox5a, Cox5b, Cox6a1, Cox7b, Cox8a, Coxfa4, Cpe, Crp, Cst3, Cx3cl1, Cycs-ps9, Ddn, Dnaja2, Dnm1, Eef1a1, Eef2, Egr1, Eif4a2, Eno1, Enpp2, ENSRNOP00000040703, Fkbp1a, Gapdh, Gfap,
Glul, Gnas, Gnb1, Grina, Gstm1, Hba-a2, Hbb-b1, Hnrnpu, Hpca, Hsp90ab1, Hspd1, Hspe1, Ldhb, LOC102555453, LOC687780-2, Map2, Mapt, Mbp, Mdh1, Mdh2, Mobp, Mpc1, Mrfap1, mt-Co1, mt-Co2,
mt-Cytb, mt-Nd1, mt-Nd2, mt-Nd4, mt-Nd5, Mt3, Mthfr, Ncdn, Ndrg2, Ndrg4, Ndufb8, Ndufb9, Nell2, Nrgn, Oaz1, Oaz2, Olfm1, Pebp1, Pgam1, Pgk1, Pja2, Plp1, Ppial4d, Ppp1cb, Ppp2r1a,
Ppp3ca, Prkcb, Prkce, Prnp, Psap, Psat1, Psmb4, Psmb5, Ptgds, Rab10, Rpl11, Rpl13a, Rpl17-2, Rpl18a, Rpl19, Rpl23, Rpl24, Rpl26, Rpl27, Rpl27a, Rpl3, Rpl31, Rpl32, Rpl35, Rpl37l1,
Rpl5, Rpl6-ps1, Rpl7a-2, Rpl8, Rpl9, Rps11, Rps15, Rps16, Rps18, Rps23, Rps3, Rps3a, Rps4x, Rps6, Rps7, Rps8, Rtn1, S100b, Scg5, Selenow-2, Slc25a4, Snap25, Snrpn, Sparc, Sparcl1,
Syp, Tecr, Tf, Thy1, Tle5, Tmsb4x, Tsc22d1, Ttr, Tuba1a, Uchl1, Uqcrfs1, Ywhab, Ywhae, Ywhag, Ywhah, Ywhaq, Ywhaz

Identifier: BTO:0000601
Parent terms: part of limbic system; part of temporal lobe
